autosomal recessive sensory neuropathy with spastic paraplegia
Homo sapiens, Alliance of Genome Resources disease annotations

A hereditary sensory and autonomic neuropathy that has material basis in homozygous mutation in the CCT5 gene on chromosome 5p15.2.

Identifier: DOID:0061188
Synonyms: CCT5-RELATED DISORDER; HEREDITARY SENSORY AND AUTONOMIC NEUROPATHY WITH SPASTIC PARAPLEGIA
Parent terms: is a hereditary sensory and autonomic neuropathy; is a autosomal recessive disease; is a motor peripheral neuropathy
Evidence codes: IAGP association of genotype and phenotype

Associated genes (1):
- CCT5 (chaperonin containing TCP1 subunit 5): implicated, IAGP
